GO0021772 olfactory bulb development
Mus musculus, miEAA, miRWalk GO mature

microRNAs (16):
mmu-miR-124-3p mmu-miR-26a-5p mmu-miR-206-3p mmu-miR-205-5p mmu-miR-9-5p mmu-miR-297a-5p mmu-miR-362-5p mmu-let-7b-5p mmu-miR-34b-5p mmu-miR-301b-3p mmu-miR-15a-5p mmu-miR-340-5p mmu-miR-17-5p mmu-miR-30e-5p mmu-miR-181a-5p mmu-miR-425-5p
